GO term: negative regulation of cellular respiration
Species: Caenorhabditis elegans
Database: Gene Ontology annotations
Description: Any process that stops, prevents or reduces the frequency, rate or extent of cellular respiration.
Identifier: GO:1901856
Synonyms: down regulation of cellular respiration; down regulation of oxidative metabolic process; down regulation of oxidative metabolism; down-regulation of cellular respiration; down-regulation of oxidative metabolic process; down-regulation of oxidative metabolism
Parent terms: is a negative regulation of metabolic process; is a regulation of cellular respiration
Regulates: negatively regulates cellular respiration
Child terms with annotated genes: negative regulation of oxidative phosphorylation (1)
Aspect: biological process
Evidence codes: IBA biological aspect of ancestor

Genes annotated directly (1):
- etfr-1 (LYR motif-containing protein 5): involved in, IBA
